# Elevated circulating beta-CTX concentration

Organism: Homo sapiens
Source: Human Phenotype Ontology gene annotations

The concentration of beta-CTX (= beta-C-terminal telopeptide, = beta-C-terminal telopeptide of type I collagen) in the blood circulation is above the upper limit of normal.

Genes with this phenotype in their diseases (4):
- SLC34A1 (solute carrier family 34 member 1): Hereditary hypophosphatemic rickets with hypercalciuria (ORPHA:157215, very frequent)
- SLC34A3 (solute carrier family 34 member 3): Hereditary hypophosphatemic rickets with hypercalciuria (ORPHA:157215, very frequent)
- CLDN16 (claudin 16): renal hypomagnesemia 3 (OMIM:248250, 2/2)
- TMEM38B (transmembrane protein 38B): osteogenesis imperfecta type 14 (OMIM:615066, 3/3)

Identifier: HP:0031425
Synonyms: Increased circulating beta-C-terminal telopeptide level; Increased circulating beta-CrossLaps level; Increased circulating beta-CTx level
Parent terms: is a Abnormal circulating beta-CTX concentration
